Organism: Homo sapiens
Source: Harmonizome dataset HuGE Navigator Gene-Phenotype Associations
Set type: phenotype
Association: gene-phenotype associations by automated GWAS curation
Measurement: genetic association by text-mining

Genes (9):
HLA-DQB1, COMT, KCNQ1, SLC6A4, HCRT, PER3, KCNH2, MAOA, ABCB1

Gene list: Sleep, REM
